Curated Gene Ontology annotations of one organism
Evidence codes: ISS sequence or structural similarity

mitochondrial inner membrane (cellular component, GO:0005743)
- MT-CYB (Cytochrome b): located in, ISS

Organism: Marmota flaviventris
